Organism: Homo sapiens
Source: Enrichr library Rummagene transcription factors
Set type: gene sets mined from supplementary tables of open-access papers
Resource: https://rummagene.com/

Genes (23):
- BARHL1 (BarH like homeobox 1)
- BARHL2 (BarH like homeobox 2)
- DRGX (dorsal root ganglia homeobox)
- EN1 (engrailed homeobox 1)
- EVX1 (even-skipped homeobox 1)
- EVX2 (even-skipped homeobox 2)
- FOXD3 (forkhead box D3)
- GATA2 (GATA binding protein 2)
- GATA3 (GATA binding protein 3)
- ISL1 (ISL LIM homeobox 1)
- LBX1 (ladybird homeobox 1)
- LHX1 (LIM homeobox 1)
- LHX3 (LIM homeobox 3)
- LHX5 (LIM homeobox 5)
- LHX9 (LIM homeobox 9)
- LMX1B (LIM homeobox transcription factor 1 beta)
- NKX2-2 (NK2 homeobox 2)
- PAX2 (paired box 2)
- POU4F1 (POU class 4 homeobox 1)
- SIM1 (SIM bHLH transcription factor 1)
- SOX14 (SRY-box transcription factor 14)
- TLX3 (T cell leukemia homeobox 3)
- VSX2 (visual system homeobox 2)

Set: PMC8140076-41467 2021 23294 MOESM3 ESM.xlsx-Spinal Interneuron Domains-LHX2 LHX2
Study: PMC8140076
